dihydroorotate dehydrogenase activity
Saccharomyces cerevisiae S288C, Gene Ontology annotations

Catalysis of the reaction: (S)-dihydroorotate + A = AH(2) + orotate.

Identifier: GO:0004152
Parent terms: is a oxidoreductase activity, acting on the CH-CH group of donors
Child terms with annotated genes: dihydroorotate dehydrogenase (fumarate) activity (1)
Aspect: molecular function
Evidence codes: IBA biological aspect of ancestor; IDA direct assay; IEA electronic annotation; IMP mutant phenotype; RCA reviewed computational analysis

Genes annotated directly (1):
- URA1 (dihydroorotate dehydrogenase): enables, IDA PMID:1511880; IMP PMID:4550660; IEA; IBA; 1 more
